Organism: Homo sapiens
Source: Enrichr library Rummagene kinases
Set type: gene sets mined from supplementary tables of open-access papers
Resource: https://rummagene.com/

Genes (65):
- SLC39A6 (solute carrier family 39 member 6)
- MBNL1 (muscleblind like splicing regulator 1)
- DLGAP2 (DLG associated protein 2)
- USP33 (ubiquitin specific peptidase 33)
- MAPK10 (mitogen-activated protein kinase 10)
- CADM1 (cell adhesion molecule 1)
- WDR72 (WD repeat domain 72)
- ARPP21 (cAMP regulated phosphoprotein 21)
- MYO5C (myosin VC)
- USP47 (ubiquitin specific peptidase 47)
- BCAS3 (BCAS3 microtubule associated cell migration factor)
- MMP16 (matrix metallopeptidase 16)
- LUZP2 (leucine zipper protein 2)
- SLC35D1 (solute carrier family 35 member D1)
- NXF3 (nuclear RNA export factor 3)
- IFT54 (intraflagellar transport 54)
- LYST (lysosomal trafficking regulator)
- GAPVD1 (GTPase activating protein and VPS9 domains 1)
- USP25 (ubiquitin specific peptidase 25)
- RPA3 (replication protein A3)
- FNBP1L (formin binding protein 1 like)
- GLS2 (glutaminase 2)
- TSBP1 (testis expressed basic protein 1)
- MED12L (mediator complex subunit 12L)
- CDC42BPB (CDC42 binding protein kinase beta)
- SYNE1 (spectrin repeat containing nuclear envelope protein 1)
- FAM13B (family with sequence similarity 13 member B)
- CREBBP (CREB binding lysine acetyltransferase)
- UBE2D3 (ubiquitin conjugating enzyme E2 D3)
- BCAT1 (branched chain amino acid transaminase 1)
- ADAM28 (ADAM metallopeptidase domain 28)
- RBFOX1 (RNA binding fox-1 homolog 1)
- USP45 (ubiquitin specific peptidase 45)
- ZNF451 (zinc finger protein 451)
- SLC17A4 (solute carrier family 17 member 4)
- CLOCK (clock circadian regulator)
- INTU (inturned planar cell polarity protein)
- TPH2 (tryptophan hydroxylase 2)
- SLC35A3 (solute carrier family 35 member A3)
- PI15 (peptidase inhibitor 15)
- SCAF8 (SR-related CTD associated factor 8)
- GK5 (glycerol kinase 5)
- IBTK (inhibitor of Bruton tyrosine kinase)
- WDPCP (WD repeat containing planar cell polarity effector)
- SLC30A9 (solute carrier family 30 member 9)
- SEC31A (SEC31 homolog A, COPII component)
- PDE11A (phosphodiesterase 11A)
- GNB5 (G protein subunit beta 5)
- CDH26 (cadherin 26)
- CADM2 (cell adhesion molecule 2)
- GABRA6 (gamma-aminobutyric acid type A receptor subunit alpha6)
- NOX3 (NADPH oxidase 3)
- TTC39B (tetratricopeptide repeat domain 39B)
- SRPK2 (SRSF protein kinase 2)
- GOLGA4 (golgin A4)
- ASB8 (ankyrin repeat and SOCS box containing 8)
- ZEB1 (zinc finger E-box binding homeobox 1)
- PTPRR (protein tyrosine phosphatase receptor type R)
- FAM184A (family with sequence similarity 184 member A)
- SCML2 (Scm polycomb group protein like 2)
- ASPA (aspartoacylase)
- MOG (myelin oligodendrocyte glycoprotein)
- DNAH8 (dynein axonemal heavy chain 8)
- FANCI (FA complementation group I)
- SNX2 (sorting nexin 2)

Gene set: PMC7299312-pgen.1008601.s017.xlsx-Normal DM DE association-Unnamed 3 DMPK
Study: PMC7299312
